GO term: positive regulation of phospholipid biosynthetic process
Species: Rattus norvegicus
Database: Gene Ontology annotations
Description: Any process that activates or increases the frequency, rate or extent of the chemical reactions and pathways resulting in the formation of phospholipids.
Identifier: GO:0071073
Synonyms: positive regulation of phospholipid anabolism; positive regulation of phospholipid biosynthesis; positive regulation of phospholipid formation; positive regulation of phospholipid synthesis; up regulation of phospholipid biosynthetic process; up-regulation of phospholipid biosynthetic process
Parent terms: is a positive regulation of lipid biosynthetic process; is a regulation of phospholipid biosynthetic process; is a positive regulation of phospholipid metabolic process
Regulates: positively regulates phospholipid biosynthetic process
Child terms with annotated genes: positive regulation of phosphatidylinositol biosynthetic process (3); positive regulation of 1-phosphatidyl-1D-myo-inositol 4,5-bisphosphate biosynthetic process (4); positive regulation of phosphatidic acid biosynthetic process (1); positive regulation of phosphatidylcholine biosynthetic process (3)
Aspect: biological process
Evidence codes: IMP mutant phenotype; ISO sequence orthology

Genes annotated directly (4):
- Adgrf5 (adhesion G protein-coupled receptor F5): acts upstream of or within, ISO
- Chp1 (calcineurin-like EF-hand protein 1): involved in, ISO
- Erbb4 (erb-b2 receptor tyrosine kinase 4): involved in, IMP PMID:19191103
- Pc (pyruvate carboxylase): involved in, IMP PMID:23357280

Further genes annotated to more specific terms (11):
- Acsl3 (acyl-CoA synthetase long-chain family member 3)
- Capn2 (calpain 2)
- Dgkh (diacylglycerol kinase, eta)
- Htr2a (5-hydroxytryptamine receptor 2A)
- Htr2b (5-hydroxytryptamine receptor 2B)
- Htr2c (5-hydroxytryptamine receptor 2C)
- Nr1h4 (nuclear receptor subfamily 1, group H, member 4)
- Pitpnm1 (phosphatidylinositol transfer protein, membrane-associated 1)
- Pitpnm2 (phosphatidylinositol transfer protein, membrane-associated 2)
- Plch2 (phospholipase C, eta 2)
- Rab38 (RAB38, member RAS oncogene family)
